Egr2 (early growth response 2) (part 3 of 4)
Mus musculus, UniBind robust binding sites

Method: ChIP-seq peaks with a well-placed motif match, within 1000 bases of a transcription start site; from most of the collection's experiments

Genes with a site, most supported first, continued:
ENSMUSG00000118642, 9130008F23Rik, Cenpq, Mmut, Enpp5, Enpp4, Cdc5l, B230354K17Rik, 1600014C23Rik, Gtpbp2, Polr1c, Yipf3, Tjap1, Dlk2, Ttbk1, Cul9, Mrpl2, Klc4, Cul7, Ppp2r5d, Tbcc, Mrps10, Taf8, Tomm6, Tomm6os,
Mocs1, Gm20540, Plcl2, Satb1, ENSMUSG00000103753, Yju2, Gm16712, Mpnd, Hdgfl2, Safb, Rpl36, Ranbp3, Ndufa11, Vmac, Nrtn, Rfx2, Dennd1c, Tnfsf9, Gm11110, Cd70, Trip10, Vav1, Fbxl17, Vapa, Ppp4r1,
Twsg1, Smchd1, Ndc80, Mettl4-ps1, Spdya, Spdyaos, Wdr43, ENSMUSG00000117637, Ehd3, Memo1, Spast, Slc30a6, Birc6, Ttc27, Fam98a, Fez2, Heatr5b, Gpatch11, Eif2ak2, Cebpzos, Cebpz, Ndufaf7, Cdc42ep3, Hnrnpll, Arhgef33,
Gm10190, Map4k3, ENSMUSG00000054957, Eml4, Cox7a2l, Mta3, ENSMUSG00000117446, Prkce, Pigf, Cript, Socs5, Ttc7, 4833418N02Rik, Msh6, Ppp1r21, Mettl4, 2700099C18Rik, Gm20939, Cul2, Bambi, Map3k8, 4833419F23Rik, Gm50096, Jcad, Zeb1,
ENSMUSG00000103138, Kif5b, ENSMUSG00000117519, Epc1, Rab18, Mpp7, Thoc1, Rock1, Abhd3, 4930563E18Rik, Rbbp8, Gm50069, Gprasp3, Cabyr, Impact, Ss18, Trappc8, Rnf125, Ino80c, Slc39a6, Elp2, Tpgs2, AW554918, Slc25a46, ENSMUSG00000092124,
Ammecr1l, Polr2d, Gm26533, Wdr33, Iws1, Mir6361, Camk4, ENSMUSG00000097710, Stard4, Nrep, Gm10549, Epb41l4aos, Gm23639, Srp19, Reep5, Pkd2l2, Fam13b, Etf1, Ctnna1, Sil1, Gm50149, Paip2, Gm50163, Cystm1, Hbegf,
Ankhd1, Eif4ebp3, Slc35a4, Apbb3, Tmco6, Pcdhgc5, Hdac3, Rell2, Dele1, 1700086O06Rik, Fgf1, Arhgap26, Yipf5, Dcp2, Dtwd2, Gm16283, ENSMUSG00000086600, Hsd17b4, Srfbp1, Csnk1g3, Gramd2b, C330018D20Rik, Slc12a2, Isoc1, Hmgxb3,
Slc26a2, Adrb2, Gm9949, Napg, Txnl1, Wdr7, St8sia3os, Fech, Oacyl, Sec11c, Pmaip1, Chmp1b, Gm50169, Afg3l2, Prelid3a, Psmg2, Cep76, Cep192, 4930549G23Rik, Ldlrad4, 4930503L19Rik, Stard6, Smad4, Ska1, Mbd1,
Lipg, Rpl17, Snord58b, Smad7, Hdhd2, Haus1, Atp5f1a, Epg5, Setbp1, Ctdp1, Gm50209, Mbp, Cndp2, Timm21, Fbxo15, Dok6, Tesmin, Aldh3b1, Unc93b1, Acy3, Ndufv1, Ssh3, Ankrd13d, Syt12, Actn3,
Zdhhc24, Dpp3, Peli3, Gm54420, Rin1, Cnih2, Sf3b2, Gm50203, 4930481A15Rik, Drap1, AI837181, Efemp2, Mus81, ENSMUSG00000117966, Snx32, Ovol1, ENSMUSG00000117861, Map3k11, Pcnx3, Gm50315, Ehbp1l1, Gm16538, Scyl1, Neat1, ENSMUSG00000098986,
Frmd8, Dpf2, Gm42067, Pola2, Mrpl49, Fau, Vps51, Cdca5, Zfpl1, Sac3d1, Map4k2, Nrxn2, Gm14965, Rps6ka4, Catsperz, Kcnk4, Plcb3, Vegfb, Dnajc4, Stip1, Macrod1, Cox8a, Zfta, Atl3, ENSMUSG00000118280,
Stx5a, Tex54, Taf6l, Polr2g, Zbtb3, Eml3, Rom1, Mta2, Tut1, Ahnak, ENSMUSG00000118330, Sdhaf2, Cpsf7, Ddb1, Tkfc, Vps37c, Ccdc86, Gm336, Stx3, Fam111a, Cep78, C130060C02Rik, Gnaq, ENSMUSG00000118126, Rfk,
Carnmt1, D030056L22Rik, Zfand5, 1110059E24Rik, Abhd17b, Cemip2, Smc5, Ptar1, Apba1, Tjp2, Dock8, Dmrt1, Dmrt2, 2610016A17Rik, Pum3, Slc1a1, Cdc37l1, Plgrkt, Cd274, Ric1, A930007I19Rik, Brd10, Uhrf2, Gldc, Pten,
Ch25h, Gm26902, Lipa, Kif20b, Pcgf5, Btaf1, Marchf5, Cpeb3, Tbc1d12, Hells, Tctn3, Entpd1, Ccnj, Tm9sf3, Pik3ap1, Frat2, Avpi1, Zfyve27, R3hcc1l, Cutc, Cox15, Dnmbp, Scd1, Ndufb8, Btrc,
ENSMUSG00000114673, Fgf8, Npm3, Gm15491, Armh3, 4930505N22Rik, Pitx3, Psd, Sufu, Cnnm2, Pcgf6, Taf5, Pdcd11, Atp5mk, Gsto2, ENSMUSG00000092966, Itprip, Xpnpep1, Smndc1, ENSMUSG00000117768, 4833407H14Rik, Dusp5, Gm50394, Smc3, Gm50402,
Pdcd4, Gpam, ENSMUSG00000118099, Zdhhc6, Vti1a, Dclre1a, Nhlrc2, Ccdc186, Tdrd1, Ablim1, Atrnl1, Rab11fip2, ENSMUSG00000091378, ENSMUSG00000043623, Fam204a, Cacul1, ENSMUSG00000092655, Grk5, Rpp38, Dclre1c, Cdnf, Msantd7, Hspa14, Optn, Sec61a2,
ENSMUSG00000085818, Usp6nl, ENSMUSG00000118578, Gata3un, ENSMUSG00000083900, Rbm17, Il15ra, Mindy3, Pter, Stam, Stamos, Nebl, Skida1, Dnajc1, Bmi1, Enkur, Thnsl1, Gad2, Abi1, Spopl, Ehmt1, Arrdc1, Zmynd19, Pnpla7, Mrpl41,
Nrarp, Nelfb, Tubb4b, Tprn, Anapc2, Ssna1, Grin1, Abca2, C8g, Fbxw5, Edf1, Ajm1, Bmyc, Camsap1, Tmem250, Qsox2, Gpsm1, Agpat2, Dipk1b, Med22, Rpl7a, Gm23969, Surf4, Stkld1, Brd3os,
Brd3, Wdr5, Rxra, Mrps2, Gtf3c5, Tsc1, Ntng2, 6530402F18Rik, Med27, Coq4, Trub2, Cercam, Gle1, Sptan1, Dync2i2, Pkn3, Zdhhc12, Spout1, Lrrc8a, ENSMUSG00000100747, Crat, Ptpa, Cstad, Ntmt1, Tor1b,
Tor1a, Gpr107, D330023K18Rik, Ncs1, Ass1, Abl1, Gm13427, LOC139307843, Nup214, ENSMUSG00000090157, ENSMUSG00000050592, Golga2, Swi5, Ciz1, Bbln, Eeig1, St6galnac4, Angptl2, Pbx3, Gapvd1, Hspa5, Stom, Ttll11, Morn5, Ndufa8,
Ptgs1, Pdcl, Rabgap1, Zbtb26, Zbtb6, Strbp, Lhx2, Nek6, Psmb7, Wdr38, ENSMUSG00000085755, Scai, Ppp6c, Acvr2a, Epc2, Kif5c, Rnd3, Nmi, Arl5a, A430018G15Rik, Stam2, Acvr1c, Pkp4, Ccdc148, Wdsub1,
Baz2b, ENSMUSG00000086603, Ly75, Pla2r1, Rbms1, Psmd14, Ifih1, Gca, Cobll1, ENSMUSG00000086881, Galnt3, Ttc21b, Phospho2, Cfap210, Ssb, Slc25a12, Metap1d, Dlx2, Sp3os, Sp9, Scrn3, Cirsr, Wipf1, Chn1os3, ENSMUSG00000052371,
ENSMUSG00000085015, Gm14426, Gm13652, ENSMUSG00000100303, Hnrnpa3, Gm24574, ENSMUSG00000086813, Fkbp7, Sestd1, Cwc22, Nup35, Itgav, Fam171b, Zdhhc5, Ypel4, Mtch2, Celf1, Slc39a13, Ddb2, Arhgap1, Zfp408, Harbi1, Atg13, Ambra1, ENSMUSG00000075036,
Gm9821, Mir6999, Prdm11, Hsd17b12, Ttc17, 2810002D19Rik, Api5, Traf6, Ldlrad3, Cat, Abtb2, Caprin1, Depdc7, Qser1, Eif3m, Pax6, Elp4, Immp1l, Arl14ep, Kcna4, Kif18a, Emc7, Meis2, G630016G05Rik, ENSMUSG00000086328,
Rasgrp1, Eif2ak4, Srp14, Bub1b, Knstrn, Chst14, Rmdn3, Gm14207, Chp1, Exd1, Oip5os1, Nusap1, Oip5, Gm25857, Mapkbp1, Tmem87a, Ganc, Cdan1, Tmem62, ENSMUSG00000105465, Ccndbp1, Mapda, Lcmt2, Trp53bp1, Map1a,
Ckmt1, Ell3, Serf2, Hypk, Serinc4, Eif3j1, ENSMUSG00000104603, Shf, ENSMUSG00000081219, Myef2, Dut, Shc4, Eid1, Secisbp2l, Galk2, Gabpb1, ENSMUSG00000098024, Ciao1, Tmem127, Astl, Kcnip3, Mrps5, Zfp661, Mtln, Bub1,
Morrbid, Ttl, ENSMUSG00000087151, Slc20a1, Gm56350, Stk35, Snrpb, Idh3b, Ptpra, Ubox5, Fastkd5, Ddrgk1, Itpa, Mavs, Pank2, Smox, Rassf2, Tmem230, Shld1, Mcm8, Trmt6, Tmx4, ENSMUSG00000081243, Mkks, Slx4ip,
Gm56450, Ism1, ENSMUSG00000085071, Ndufaf5, Esf1, Macrod2, Kif16b, Dstn, Snx5, Mgme1, Ovol2, ENSMUSG00000084837, Kat14, Pet117, Rbbp9, Slc24a3, Naa20, Ralgapa2, Gzf1, Pygb, Abhd12, Nanp, Sdcbp2, Fam110a, Srxn1,
Csnk2a1, Trib3, H13, Cox4i2, Dusp15, Ttll9, Hck, Kif3b, ENSMUSG00000079001, Commd7, Dnmt3b, Efcab8, Cbfa2t2, Necab3, Chmp4b, Rpl5-ps2, Eif2s2, Pigu, Mir695, Trp53inp2, Ggt7, Edem2, Spag4, Cpne1, Rbm12,
Gm28036, Phf20, Dlgap4, 4930405A21Rik, Rab5if, 5430405H02Rik, Sla2, Ndrg3, Samhd1, Ctnnbl1, Tti1, Rprd1b, Snhg11, Slc32a1, Gm14204, Gm14205, Actr5, Sack1d, Dhx35, Top1, Zhx3, Lpin3, Gm16751, Chd6, Mybl2,
Gm14254, Oser1, ENSMUSG00000099632, Ttpal, Ada, Stk4, Kcns1, Sdc4, Dnttip1, Wfdc3, Ube2c, ENSMUSG00000086453, Acot8, Zswim3, Pcif1, Zfp335, Zfp335os, Mmp9, Slc12a5, Ncoa5, Cd40, Trp53rka, Eya2, ENSMUSG00000085274, Ncoa3,
Gm11464, Trp53rkb, Cse1l, Stau1, Ddx27, Znfx1, Zfas1, Gm25878, ENSMUSG00000098430, B4galt5, Slc9a8, Spata2, Snai1, Ube2v1, Gm14321, Adnp, Mocs3, Dpm1, ENSMUSG00000093752, Mims2, Rtf2, LOC118568483, Rae1, Rbm38, Gm20490,
Pmepa1, Pmepa1os, Npepl1, Gnas, Ctsz, Phactr3, Psma7, Ss18l1, Osbpl2, Adrm1, Lama5, Cables2, Mrgbp, Gid8, Dido1, Mir124a-3, ENSMUSG00000098051, Ppdpf, Gmeb2, Zgpat, Arfrp1, Zbtb46, Zfp512b, Prpf6, Tcea2,
Pcmtd2, Lrrcc1, E2f5, Rbis, Ca13, Mtfr1, Crh, ENSMUSG00000048106, Tbl1xr1, Ect2, 1700125G22Rik, Rpl22l1, ENSMUSG00000103827, Zmat3, Zfp639, Mfn1, Ndufb5, Mrpl47, Fxr1, Gm43077, Mccc1, Mccc1os, Anxa5, 1810062G17Rik, Mir7009,
Exosc9, Cetn4, Bbs12, Gm43439, Afg2a, Nudt6, Spry1, Gm42922, Ankrd50, Plk4, Mfsd8, Abhd18, Gm2011, 6430590A07Rik, Pgrmc2, ENSMUSG00000102715, Elf2, Naa15, Rab33b, Gm38160, Maml3, Cog6, ENSMUSG00000085174, Rnf13, Pfn2,
Serp1, Eif2a, Selenot, ENSMUSG00000103905, Miso1, Gmps, Ssr3, ENSMUSG00000048916, Shox2, Rsrc1, Smc4, Ppm1l, Rapgef2, 6430573P05Rik, Ppid, Etfdh, 4930579G24Rik, Ctso, Trim2, ENSMUSG00000074513, Tmem154, Dclk2, Etv3, Pear1, Mettl25b,
Isg20l2, Crabp2, Gpatch4, Iqgap3, Mef2d, 1700113A16Rik, ENSMUSG00000092876, Mir3093, Gm3764, Mir9-1, ENSMUSG00000096792, Pmf1, Slc25a44, Sema4a, Lmna, Rit1, Msto1, Hcn3, Clk2, Trim46, Slc50a1, Efna1, ENSMUSG00000086389, Efna4, ENSMUSG00000097004,
Gm15417, Cks1b, Pygo2, Pbxip1, Npr1, Ilf2, S100a3, Mrpl9, Oaz3, Snx27, Cgn, Psmb4, Pi4kb, Zfp687, ENSMUSG00000085956, Psmd4, Vps72, Mir8099-1, Prune1, Gm37500, Arnt, Ca14, Vps45, Sf3b4, ENSMUSG00000097204,
H4c14, Gm38227, Ankrd34a, Pex11b, Gm42957, Pde4dip, Sec22b, Gm15999, Phgdh, Ttf2, Tspan2, Tspan2os, Csde1, Nras, Hipk1, Magi3, Lrig2, ENSMUSG00000105659, Slc16a1, Ppm1j, Rhoc, St7l, Capza1, Rap1a, Wdr77,
Atp5pb, Gm42890, Dennd2d, Rbm15, Strip1, ENSMUSG00000078604, Ahcyl1, Csf1, Ampd2, Gm12500, Gnai3, Gm12524, Sars1, Cfap276, Elapor1, Wdr47, Prmt6, ENSMUSG00000105509, Extl2, Slc30a7, Sass6, Trmt13, Alg14, Abcd3, Gclm,
Usp53, Sec24d, Mettl14, Prss12, ENSMUSG00000105784, Camk2d, Sec24b, Rpl34, Gm42997, Hadh, Cyp2u1, ENSMUSG00000097761, Aimp1, Tbck, Ints12, Gstcd, Ppa2, Gm43254, Cisd2, Ube2d3, 4930539J05Rik, Manba, Slc39a8, Metap1, Eif4e,
Mir1956, Pdlim5, Kyat3, Selenof, Hs2st1, Odf2l, Znhit6, Mcoln2, Ssx2ip, Miga1, Usp33, Acadm, Ankrd13c, Wls, Rps20, Gm24016, Plag1, Chchd7, Penk, ENSMUSG00000085996, Bpnt2, Nsmaf, Rab2a, Chd7, Cfap418,
ENSMUSG00000106355, Plekhf2, Ndufaf6, Ccne2, Dpy19l4, Esrp1, Virma, Rad54b, Otud6b, Pip4p2, Tmem64, Decr1, Nbn, Cpne3, Rmdn1, Wwp1, Atp6v0d2, Ggh, Usp45, Ndufaf4, ENSMUSG00000087049, Casp8ap2, Lyrm2, Ankrd6, Pm20d2,
Rngtt, Gm11934, Akirin2, Slc35a1, Zfp292, Aco1, Bag1, Chmp5, Aqp3, Nol6, Ubap2, Dcaf12, Kif24, Nudt2, Rpp25l, Arid3c, Vcp, Stoml2, ENSMUSG00000096974, Unc13b, Sit1, Arhgef39, ENSMUSG00000087142, Tpm2, Gba2,
Rgp1, Fam221b, Tmem8b, Reck, Ccin, Rnf38, Zcchc7, Zbtb5, 1700055D18Rik, Polr1e, Tdrd7, Ncbp1, Tstd2, Xpa, Trmo, Nans, Trim14, Gm16731, Coro2a, Tbc1d2, Galnt12, Nr4a3, Stx17, Tex10, Smc2,
Smc2os, Abca1, Lexis1, Slc44a1, Fsd1l, Elp1, Abitram, Ctnnal1, D630039A03Rik, Txn1, Ecpas, Gng10, Ugcg, Hsdl2, E130308A19Rik, Slc31a1, Fkbp15, Wdr31, Hdhd3, Pole3, 4933430I17Rik, Rgs3, Gm11209, Atp6v1g1, Tmem268,
Tnfsf8, Cdk5rap2, Megf9, Zdhhc21, Psip1, Ccdc171, Cntln, ENSMUSG00000054351, Gm49890, Mtap, Cdkn2a, Cdkn2b, Plaa, Hook1, 9530080O11Rik, Nfia, Usp1, Dock7, Alg6, Jak1, E130102H24Rik, Dhcr24, Cimap2, Ttc4, Cyb5rl,
Mrpl37, Tmem59, Tceanc2, Magoh, Czib, Scp2, Zyg11b, Orc1, Prpf38a, Cc2d1b, Gm12743, Osbpl9, Eps15, Rnf11, 9630013D21Rik, Dmrta2, ENSMUSG00000085256, Spata6, Cmpk1, Atpaf1, Mob3c, Mknk1, Lrrc41, Uqcrh, Mast2,
Ipp, Akr1a1, Mutyh, Toe1, Hpdl, Zswim5, Urod, Hectd3, Ptch2, Gm22980, Snord38a, Kif2c, Eri3, Cdc20, Tmem125, Gm12862, Slc2a1, Zfp691, Svbp, P3h1, AU022252, Gm37817, Ppcs, Zmynd12, Foxj3,
Ctps1, Zfp69, Mycl, Ppie, Heyl, Bmp8a, Ndufs5, Mycbp, Rragc, Gm12905, Pou3f1, ENSMUSG00000098760, Utp11, Inpp5b, Gm12915, Yrdc, 1110065P20Rik, Meaf6, Gm12932, Mrps15, Stk40, Eva1b, Ago3, Ago1, Zmym4,
Smim12, Rbbp4, Zbtb8os, Bsdc1, Zcchc17, Snrnp40, Srsf4, Tmem200b, Gm50475, Epb41, ENSMUSG00000084869, Gmeb1, ENSMUSG00000077323, Gm28872, Rab42, Snora73a, Snhg3, Atp5if1, Gm12999, Eya3, Themis2, Ppp1r8, Wasf2, Map3k6, Tmem222,
Slc9a1, Mir5122, Tent5b, Nudc, Rps6ka1, Dhdds, Cep85, Zfp593, Pdik1l, Extl1, Stmn1, ENSMUSG00000092812, Paqr7, Mtfr1l, Ldlrap1, Syf2, Clic4, Srsf10, Pnrc2, Hmgcl, Gale, Pithd1, Eloa, Asap3, Kdm1a,
Cdc42, Hp1bp3, Sh2d5, Pink1, ENSMUSG00000098364, Camk2n1, Otud3, Capzb, Akr7a5, Slc66a1, Mrto4, Emc1, Ubr4, Szrd1, Fbxo42, Cplane2, Hspb7, Zbtb17, ENSMUSG00000048406, Efhd2, Gm29367, Prdm2, Miip, Fv1, Fbxo44,
Fbxo2, Ubiad1, Mtor, Tardbp, Cenps, Pik3cd, Tmem201, Dnajc11, Thap3, Nol9, Plekhg5, Tnfrsf25, Acot7, Gpr153, Icmt, Rnf207, Rpl22, A430005L14Rik, Dffb, Cep104, Lrrc47, Smim1, Trp73os, Trp73, Pex10,
Rer1, Morn1, Ski, Cfap74, Gnb1, Nadk, Cdk11b, Gm16023, Fndc10, Tmem240, 1500002C15Rik, Atad3a, Atad3aos, Vwa1, Ccnl2, Dvl1, Ints11, Cptp, C1qtnf12, Gm16008, 9430015G10Rik, Noc2l, Cdk6, Gatad1, Krit1,
Ankib1, Akap9, Cdk14, Gtpbp10, Fam237b, Gm15730, Adam22, Rundc3b, Abcb4, Crot, ENSMUSG00000099209, Gm37153, Tmem243, Dmtf1, Phtf2, Tmem60, Gsap, Napepld, Pmpcb, Orc5, 6030443J06Rik, ENSMUSG00000088359, Gm43566, Klhl7, Nup42,
Cdk5, Fastk, Tmub1, ENSMUSG00000105858, Agap3, Nub1, Galnt11, ENSMUSG00000054116, 1700096K18Rik, Actr3b, Lmbr1, ENSMUSG00000097561, Ube3c, Il6, Tyms, 3110082J24Rik, Slc35f6, Mir5625, Mapre3, ENSMUSG00000106229, Tmem214, Gm43808, Ost4, Slc5a6, Atraid,
ENSMUSG00000101678, Gtf3c2, Ppm1g, Zfp512, ENSMUSG00000106950, Rbks, Babam2, Ppp1cb, Gm43312, Yes1, ENSMUSG00000107277, Fam53a, ENSMUSG00000097271, Fgfr3, Letm1, Mxd4, Rnf4, Fam193a, Add1, Mir7036b, Htt, Lrpap1, Ablim2, Afap1, Tmem128,
Bod1l, Cpeb2, Gm43020, Ncapg, 1600023N17Rik, Dhx15, 9230114K14Rik, Sepsecs, Anapc4, Smim20, Rbpj, Tbc1d19, Arap2, Rell1, Pgm2, Tbc1d1, Klf3, Fam114a1, Mir574, Klhl5, Ube2k, 9130230L23Rik, Nsun7, Apbb2, Shisa3,
ENSMUSG00000106947, Gnpda2, Nfxl1, Fryl, Ociad1, Sgcb, Gm43799, Spata18, Usp46, Snora26, Dancr, Gm43416, Scfd2, Fip1l1, Gm42802, Kdr, Tmem165, Clock, Gm7467, Cep135, Aasdh, Srp72, Spmap2l, Hopx, ENSMUSG00000087541,
Rest, Polr2b, Noa1, Ythdc1, Utp3, Grsf1, Mob1b, Dck, ENSMUSG00000106863, Cdkl2, Sowahb, Paqr3, Antxr2, Gm42759, Prdm8, Sec31a, Gpat3, ENSMUSG00000087611, Ptpn13, 1700016H13Rik, Aff1, Klhl8, Pkd2, Thoc2l, ENSMUSG00000105826,
Btbd8, Glmn, Rpap2, Gm26692, ENSMUSG00000105421, Gm43592, Rpl5, Dipk1a, Ccdc18, Tmed5, Dr1, Pigg, Gm43081, ENSMUSG00000072769, Tmem175, Gak, Dgkq, Idua, Fgfrl1, Chfr, Golga3, ENSMUSG00000086247, Pgam5, Pole, Pxmp2,
Pus1, Ulk1, Chek2, Hscb, Pitpnb, ENSMUSG00000099219, Gm27680, Gm26953, ENSMUSG00000098395, Tpst2, Tfip11, Srrd, Hps4, ENSMUSG00000104576, 2900026A02Rik, Ficd, Sart3, Iscu, Selplg, Ssh1, Tchp, Git2, Acads, Unc119b, Mlec,
Cabp1, Rnf10, Coq5, Triap1, Gatc, Cox6a1, ENSMUSG00000107288, Gm13832, ENSMUSG00000094377, ENSMUSG00000096243, Pxn, Gcn1, Rab35, 1110006O24Rik, Bicdl1, Pebp1, Fbxo21, ENSMUSG00000088085, Spring1, Rnft2, Med13l, Rbm19, Plbd2, Drc10, Tpcn1,
Dtx1, Hectd4, Naa25, Aldh2, Gm42879, Atxn2, ENSMUSG00000104872, Pheta1, ENSMUSG00000104719, Ppp1cc, Tctn1, Pptc7, Atp2a2, Ift81, Orai1, ENSMUSG00000106555, Setd1b, AI480526, Psmd9, ENSMUSG00000087336, Mlxip, Gm15747, Diablo, Vps33a, Kntc1,
Rsrc2, Ccdc62, Hip1r, Vps37b, ENSMUSG00000106261, Abcb9, Pitpnm2, Mphosph9, Mtrfr, Cdk2ap1, Sbno1, ENSMUSG00000099144, Rilpl2, Snrnp35, Rilpl1, Gm43034, Ddx55, Dhx37, Gm43752, Stx2, Nipsnap2, Vkorc1l1, Rabgef1, Tmem248, Gm6598,
Sbds, Tyw1, Gtf2ird2, Gtf2i, Limk1, Stx1a, Bud23, Dnajc30, Vps37d, Tbl2, Fzd9, Por, Styxl1, Mdh2, Polr2j, Lrwd1, Alkbh4, Prkrip1, 4933404O12Rik, Ap1s1, Trim56, Srrt, Pop7, 9130604C24Rik, Epo,
Gnb2, ENSMUSG00000090873, Actl6b, ENSMUSG00000105408, ENSMUSG00000029720, Fbxo24, Lrch4, Nyap1, Spacdr, Mepce, Cops6, Cnpy4, Taf6, Lamtor4, Zfp157, Pdgfa, Sun1, Adap1, Gpr146, Micall2, Mafk, Mrm2, Nudt1, Chst12, Lfng,
Gm43703, Gna12, Wipi2, Actb, Rnf216, Daglb, Aimp2, ENSMUSG00000079109, Ccz1, ENSMUSG00000093856, Bri3, Baiap2l1, Dmrt1i, Tmem130, Ptcd1, Cpsf4, Zkscan5, Zfp655, Usp12, ENSMUSG00000104845, Rpl21, Mtif3, Pan3, Mtus2, Gm15721,
Slc7a1, Uspl1, Mm2pr, Hsph1, B3glct, Brca2, N4bp2l1, Gm43598, Pds5b, Vps50, Pon3, C1galt1, Mios, Glcci1, Ica1, Tmem106b, Tes, Gm15473, Capza2, Ndufa5, Asb15, Pot1a, Zfp800, Snd1, Impdh1,
Calu, Tnpo3, Ube2h, 1700095J07Rik, Tmem209, Ssmem1, Mest, Copg2, ENSMUSG00000085321, 2210408F21Rik, Mkln1, Mkln1os, Chchd3, Exoc4, Akr1b1, Agbl3, Cyren, Stmp1, Creb3l2, Trim24, D630045J12Rik, Zc3hav1, Luc7l2, Parp12, 4930599N23Rik,
Adck2, Ndufb2, Gm16272, Braf, Agk, Fam131b, Epha1, Cul1, ENSMUSG00000052241, Ezh2, Pdia4, Zfp398, Zfp212, Zfp777, Zfp746, Lrrc61, Zfp775, ENSMUSG00000044867, Malsu1, Tra2a, Gsdme, Mir148a, Hoxa7, Nod1, Gars1,
Avl9, Kbtbd2, ENSMUSG00000108080, Tigd2, Gprin3, Smarcad1, Ndnf, Rnf103, Chmp3, ENSMUSG00000107406, Polr1a, Ptcd3, St3gal5, Kcmf1, Suclg1, Pcgf1, Wbp1, Gm44287, Dctn1, Mthfd2, Gm43890, Stambp, Vax2, Vax2os, Ankrd53,
1700124L16Rik, Zfp638, Rab11fip5, Pcyox1, Tia1, C87436, Pcbp1, Gmcl1, Gm44036, Aak1, 2610306M01Rik, Prokr1, Cnbp, ENSMUSG00000107798, Copg1, Rpn1, ENSMUSG00000108010, Eefsec, ENSMUSG00000107561, Mgll, ENSMUSG00000097730, Iqsec1, Tmem43, Chchd4, Xpc,
Lsm3, Ccdc174, Gm44712, Kbtbd8, ENSMUSG00000085413, Suclg2, Eogt, Gm44065, Tmf1, Uba3, Foxp1, Rybp, Trnt1, Crbn, Setmar, Arl8b, Setd5, Gt(ROSA)26Sor, Ogg1, Gm15492, Irak2, Vgll4, Tamm41, Pparg, Raf1,
ENSMUSG00000107994, Mbd4, Ift122, Plxnd1, Zfp637, Gm43863, Csgalnact2, Zfp248, Ankrd26, Wnt5b, Fbxl14, Wnk1, B4galnt3, M6pr, Phb2, Emg1, Gm15884, Spsb2, ENSMUSG00000055818, Mlf2, Mrpl51, Ncapd2, Parp11, ENSMUSG00000056771, Tulp3,
Gm26770, Fkbp4, Gm10069, Klrb1a, Klrb1c, ENSMUSG00000107946, Olr1, Gm18688, Etv6, Lrp6, Dusp16, Gpr19, 2810454H06Rik, Cdkn1b, Lockd, Fam234b, Wbp11, BC049715, Strap, Cmas, Itpr2, Fgfr1op2, Ints13, Ppfibp1, Mrps35,
Ccdc91, ENSMUSG00000072660, Caprin2, Leng8, D030047H15Rik, Rdh13, Ppp1r12c, Syt5, Ppp6r1, Gm44878, Rpl28, Ube2s, Zfp628, Ccdc106, Gm15510, Epn1, Gm36371, Zfp667, Zfp78, Zfp551, ENSMUSG00000109594, Zfp329, Zfp110, Zscan22, Rps5,
Zfp446, Trim28, Ube2m, Lig1, Zswim9, Bicra, Napa, Slc8a2, Dhx34, Sae1, Tmem160, Npas1, Arhgap35, Gm44589, Slc1a5, Strn4, Fkrp, Dact3, 9330104G04Rik, ENSMUSG00000086533, Irf2bp1, Dmwd, Six5, Opa3, Rtn2,
Gm44698, ENSMUSG00000108854, Ercc2, A930016O22Rik, Clasrp, Clptm1, Tomm40, Lncob1, Nectin2, Bcam, Gm26600, Bcl3, Phldb3, Rps19, Arhgef1, Erfl, Rabac1, Dedd2, ENSMUSG00000108523, Pafah1b3, Megf8, Bckdha, Exosc5, Tgfb1, Egln2,
Snrpa, Actmap, Coq8b, Shkbp1, Prx, ENSMUSG00000087371, Zfp60, Zfp59, Zfp780b, Psmc4, Eid2b, Rps16, ENSMUSG00000077711, Gmfg, Samd4b, Pak4, Sirt2, Nfkbib, Ech1, Lgals7, Actn4, Eif3k, Rasgrp4, Psmd8, Kcnk6,
Dpf1, Zfp84, Zfp74, ENSMUSG00000063623, Zfp14, Gm26920, Zfp566, Cox7a1, Capns1, Tbcb, Polr2i, 1700020L13Rik, Wdr62, Clip3, E130208F15Rik, Arhgap33, Cox6b1, Rbm42, ENSMUSG00000104113, Nudt19, ENSMUSG00000097509, Ankrd27, Rgs9bp, Pdcd5, Zfp507,
E130304I02Rik, Uri1, Ccne1, Zfp939, ENSMUSG00000046372, Gm44573, Gm33989, Zfp788, Zfp175, Klk8, 2310002F09Rik, Emc10, Garin5a, Pold1, Kcnc3, Ptov1, ENSMUSG00000109198, Ap2a1, Irf3, Bcl2l12, Scaf1, Rras, Rpl13a, Slc17a7, Gfy,
Dkkl1, Cd37, Snrnp70, Ftl1, ENSMUSG00000110350, Cyth2, Gm45444, Kdelr1, Odad1, Sergef, Gtf2h1, Hps5, Uevld, Tubgcp5, Nipa2, ENSMUSG00000087178, Gm27252, Nsmce3, Tars3, Tm2d3, Lysmd4, 1700112J16Rik, Mef2a, Lrrc28, Igf1r,
Mctp2, Akap13, AU020206, Klhl25, ENSMUSG00000059146, ENSMUSG00000052629, Det1, ENSMUSG00000108791, Mfge8, Abhd2, ENSMUSG00000108387, Fanci, Polg, ENSMUSG00000108599, Rhcg, Ticrr, Sema4b, Cib1, Gdpgp1, Ttll13, Vps33b, Crtc3, Iqgap1, Zscan2, Pde8a,
Rps17, 2900076A07Rik, Whamm, Ramac, Btbd1, Tm6sf1, Gm45014, Stard5, Gm16638, Mesd, Gm49493, Cemip, Zfand6, 2610206C17Rik, Tmem135, Gm44995, Picalm, 2310010J17Rik, Ccdc90b, Ankrd42, Gm37008, Nars2, C230038L03Rik, Usp35, Kctd21,
Myo7a, Uvrag, Gm45185, Map6, Rps3, Snord15a, Rnf169, Pgm2l1, Gm34821, Coa4, Mrpl48, Arhgef17, P2ry6, Arap1, ENSMUSG00000110239, ENSMUSG00000110301, ENSMUSG00000073985, Inppl1, Lamtor1, Tomt, Lrrc51, Numa1, Nup98, Stim1, Fhip1b,
Gm45885, Smpd1, Apbb1, Trim3, Arfip2, ENSMUSG00000089847, Gm45799, Dnhd1, Mrpl17, Stk33, 1700095J03Rik, Rpl27a, Snora3, Akip1, Tmem9b, 4930431P19Rik, Ipo7, Zfp143, ENSMUSG00000073867, Rnf141, Eif4g2, Zbed5-ps, Usp47, Mical2, Tead1,
Bmal1, Btbd10, Copb1, Psma1, Cyp2r1, ENSMUSG00000030664, Snord14a, Rps13, Gm44777, Pik3c2a, ENSMUSG00000108461, Rps15a, Smg1, 4930583K01Rik, Syt17, Itpripl2, Coq7, Knop1, Iqck, Ldaf1, ENSMUSG00000109445, Uqcrc2, Gm45112, Eef2k, Polr3e,
Mettl9, ENSMUSG00000053358, ENSMUSG00000053081, Usp31, Scnn1g, Ndufab1, Dctn5, Palb2, Plk1, ENSMUSG00000086942, Kdm8, Il4ra, Il21r, Rabep2, Eif3c, Gm25579, Cln3, Apobr, Sgf29, 2510046G10Rik, ENSMUSG00000108382, Ypel3, ENSMUSG00000055323, Ppp4c, Cdipt,
Cdiptos, Prrt2, Maz, AI467606, Spn, Mylpf, Tbc1d10b, Zfp771, Dctpp1, Zfp688, Zfp689, B130055M24Rik, Srcap, 1700008J07Rik, Zfp629, Fbxl19, Orai3, Setd1a, Zfp646, Kat8, Gm43580, Mcmbp, Ate1, Plekha1, ENSMUSG00000086108,
Hmx3, Bub3, Oat, Lhpp, Eef1akmt2, Zranb1, Mki67, 9430038I01Rik, Ppp2r2d, Mapk1ip1, Stk32c, Lrrc27, Gm45328, Utf1, Gm16201, Zfp511, Tubgcp2, Mtg1, Ifitm2, Gm45717, Rnh1, Hras, Lrrc56, Tspan4, Chid1,
Ap2a2, Dusp8, ENSMUSG00000109958, ENSMUSG00000109936, Ifitm10, Phlda2, Nap1l4, Cars1, ENSMUSG00000086828, Tnfrsf22, Ppfia1, Fadd, Fgf15, ENSMUSG00000096999, Insr, Pex11g, Saxo5, Mcemp1, Fcor, Gm39121, Trappc5, Gm45231, Evi5l, Ccl25, Elavl1,
Arglu1, Mir7654, Irs2, ENSMUSG00000085573, Cars2, Ing1, Atp11a, Tfdp1, Upf3a, Champ1, Coprs, Fbxo25, Erich1, ENSMUSG00000074461, Cln8, Kbtbd11, Mcph1, Xkr5, Atp7b, Alg11, Ckap2, Vps36, Slc25a15, 1810012K16Rik, Vdac3,
Ikbkb, Kat6a, Gpat4, ENSMUSG00000103925, Gins4, Golga7, Gm45412, Adam9, Tm2d2, Tacc1, Letm2, ENSMUSG00000043794, Ddhd2, Gm17484, Lsm1, Bag4, Fnta, Rnf170, Hook3, Gm45692, Erlin2, Gm45267, Rnf122, Wrn, Purg,
Ppp1r3b, Gm45469, Eri1, Zdhhc2, Vps37a, Cnot7, Slc7a2, Pcm1, Cyp4v3, Ccdc110, Acsl1, Casp3, Primpol, Irf2, Gm16675, Rwdd4a, Trappc11, Cdkn2aip, Dctd, Fbxo8, Cep44, Hand2os1, Hdnr, Sap30, Hmgb2,
Galnt7, Hpf1, Clcn3, ENSMUSG00000045746, Tmem192, Gm45242, Naf1, Lpar2, Cilp2, Ndufa13, Tssk6, Yjefn3, Sugp1, Mau2, Nr2c2ap, Borcs8, Rfxank, ENSMUSG00000079033, Slc25a42, Armc6, Sugp2, Cope, Ddx49, Upf1, Rex1bd,
Kxd1, Fkbp8, Ell, Rab3a, Mpv17l2, Pik3r2, ENSMUSG00000100691, Arrdc2, Ccdc124, Rpl18a, Use1, Ocel1, Babam1, Ushbp1, Dda1, Colgalt1, Jak3, Rab8a, Gm16091, Eps15l1, Gm45779, Slc35e1, ENSMUSG00000097000, Med26, Sin3b,
Hmgxb4, Tom1, Gm45822, Hmox1, Tmem184c, Otud4, Smarca5, Usp38, Ndufb7, Gipc1, Pkn1, Ddx39a, Adgre5, Adgrl1, Asf1b, Gm10644, Samd1, Mir8111, Misp3, Mir1199, Il27ra, Rfx1, C330011M18Rik, Dcaf15, Podnl1,
Brme1, Cc2d1a, Gm37352, Zswim4, Yju2b, Ier2, Trmt1, Gadd45gip1, Rad23a, Calr, ENSMUSG00000087685, ENSMUSG00000003812, Mast1, Rnaseh2a, Prdx2, Thsd8, ENSMUSG00000118643, Trir, Tnpo2, Dhps, Man2b1, Vps35, Orc6, 4921524J17Rik, 1700051O22Rik,
Dnaja2, Itfg1, Phkb, Lonp2, ENSMUSG00000098534, Heatr3, ENSMUSG00000055968, Mir7071, Tent4b, Brd7, Gm6658, Rbl2, Aktip, Amfr, Bbs2, Mt3, Mt2, Gm45774, Herpud1, Gm15890, ENSMUSG00000097194, Cpne2, Arl2bp, Cx3cl1, Dok4,
Ccdc102a, Adgrg1, Katnb1, Usb1, Zfp319, Cfap20, Csnk2a2, Ndrg4, Slc38a7, Tk2, Cklf, Dync1li2, ENSMUSG00000110630, Cbfb, E2f4, Carmil2, Pard6a, Acd, Enkd1, 4933405L10Rik, Thap11, Edc4, Pskh1, Psmb10, Slc12a4,
Dus2, Ddx28, Pla2g15, Slc7a6os, Prmt7, Tango6, Utp4, Chtf8, Derpc, Sntb2, Vps4a, Gm16208, Terf2, Mir7075, Nfat5, Wwp2, Txnl4b, Dhx38, Zfp821, Atxn1l, Ap1g1, Phlpp2, Gm17344, Cmtr2, Vac14,
St3gal2, Ddx19b, Exosc6, ENSMUSG00000084808, Znrf1, Bcar1, Cfdp1, Gabarapl2, Kars1, Terf2ip, Maf, Cdyl2, Cmc2, Cenpn, Sdr42e1, Hsbp1, Mlycd, Mbtps1, Dnaaf1, Hsdl1, Taf1c, Meak7, Klhl36, Usp10, ENSMUSG00000092329,
A330074K22Rik, Mir7687, Gins2, ENSMUSG00000097773, Clmb, Mthfsd, Fbxo31, Slc7a5, ENSMUSG00000074052, Banp, Gm27011, Zfpm1, Zc3h18, Mvd, Snai3, Cdt1, Aprt, Ankrd11, 2810013P06Rik, Spg7, ENSMUSG00000064450, ENSMUSG00000097637, Spire2, Def8, Drc4,
Nup133, Gm45890, Taf5l, Galnt2, Pgbd5, 2310022B05Rik, Fsaf1, Gnpat, Tsnax, Pcnx2, A730098A19Rik, Coa6, ENSMUSG00000074026, Gm26397, Tomm20, Rbm34, Itgb1, Gm32856, Kbtbd3, Aasdhppt, Msantd4, Dync2h1, Tmem123, Birc3, Ccdc82,
Maml2, Mtmr2, Sesn3, Endod1, Cwc15, Kdm4d, Fut4, Mre11a, Ankrd49, Panx1, Bkgd, Taf1d, Smco4, Slc36a4, Zfp560, ENSMUSG00000110910, Zfp426, Fbxl12, Ubl5, Pin1, Olfm2, Shfl, Ppan, Eif3g, Dnmt1,
S1pr2, Fdx2, Gm49373, Raver1, ENSMUSG00000086016, ENSMUSG00000111497, Cdkn2d, Slc44a2, Gm39302, Dnm2, Tmed1, AB124611, Yipf2, Timm29, ENSMUSG00000099192, Spc24, Kank2, Plppr2, Prkcsh, Odad3, Zfp653, Gm16845, Gm49318, Elof1, ENSMUSG00000111856,
Pigyl, Zfp809, Zfp810, Anln, Rp9, Dpy19l1, Gm47772, Septin7, Acad8, Thyn1, Vps26b, Ncapd3, Snx19, ENSMUSG00000111109, Zbtb44, ENSMUSG00000111673, Nfrkb, Gm27201, Ets1, Srpra, Foxred1, Cdon, Chek1, Ei24, Msantd2,
Nrgn, Gramd1b, Sorl1, Arhgef12, Nectin1, Usp2, Rnf26, Gm26737, Gm49380, Hinfp, C2cd2l, Dpagt1, Vps11, Hyou1, ENSMUSG00000111088, Slc37a4, Foxr1, Bcl9l, Phldb1, Atp5mg, ENSMUSG00000111082, Mpzl2, Scn4b, Il10ra, Pafah1b2
